RRM 1
Caenorhabditis elegans, WormEnrichr library Pfam Domains 2019

Set type: genes whose proteins contain a domain or belong to a family

Genes (21):
daz-1 din-1 eif-3.G fox-1 hrpa-1 ncbp-2 rnp-1 rsp-1 rsp-2 rsp-3 rsp-4 rsp-5 rsp-6 rsp-7 sap-49 set-2 sig-7 sym-2 tdp-1 tofu-6 uaf-1
